Organism: Drosophila melanogaster
Source: Gene Ontology annotations
Aspect: biological process
Evidence codes: IMP mutant phenotype

Genes annotated directly (1):
- AP-1gamma (Adaptor Protein complex 1, gamma subunit): involved in, IMP PMID:19847956

GO term: clathrin-coated vesicle cargo loading
Formation of a macromolecular complex between the cytoplasmic coat proteins on clathrin-coated vesicles and proteins and/or lipoproteins that are going to be transported by a vesicle.
Identifier: GO:0035652
Synonyms: cargo loading into clathrin-coated vesicle
Parent terms: is a vesicle cargo loading
